Phenotype: complex of network-forming collagens
Species: Drosophila melanogaster
Database: FlyBase phenotype annotations (phenotypic class, or the anatomical structure affected)

Genes whose perturbation gives this phenotype (2):
- CrebB (Cyclic-AMP response element binding protein B): CrebB<Δ400> PMID:39093699
- Crtc (CREB-regulated transcription coactivator): Crtc<25-3> PMID:39093699
